Regulator: Scmh1 (Scm polycomb group homolog 1)
Species: Mus musculus
Database: RegNetwork

Targets (6):
- Scmh1 (Scm polycomb group homolog 1)
- Phc1 (polyhomeotic 1)
- Gmnn (geminin)
- Rnf2 (ring finger protein 2)
- Rpgrip1l (Rpgrip1-like)
- Spata24 (spermatogenesis associated 24)
